Drug targets in DrugBank (Homo sapiens), drug, status and target genes

Enfortumab vedotin (approved): NECTIN4
Pevonedistat (status not stated): NEDD8, NAE1, UBA3
Dabrafenib (approved): NEK11, LIMK1, BRAF, RAF1, SIK1
5-[(Z)-(5-Chloro-2-oxo-1,2-dihydro-3H-indol-3-ylidene)methyl]-N,2,4-trimethyl-1H-pyrrole-3-carboxamide (experimental): NEK2
2-deoxy-2,3-dehydro-N-acetylneuraminic acid (experimental): NEU2
5-ACETAMIDO-5,6-DIHYDRO-4-HYDROXY-6-ISOBUTOXY-4H-PYRAN-2-CARBOXYLIC ACID (experimental): NEU2
Oseltamivir (approved): NEU2, NEU1
Zanamivir (approved): NEU2
Ethionamide (approved): NFE2L2
OT-551 (status not stated): NFE2L2
Custirsen (status not stated): NFKB1, NFKB2, CLU, ESR1
HE3286 (status not stated): NFKB1, NFKB2
NOX-700 (status not stated): NFKB1, NFKB2
P54 (status not stated): NFKB1, NFKB2
SGN-30 (status not stated): NFKB1, NFKB2
NF-kappaB Decoy (status not stated): NFKB2
Oleandrin (experimental): NFKB2, MMP2, ATP1A1, ATP1A3, ATP1A2, MMP9, CASP3, ATP1B3, EPHB2, ATP1B2, ATP1B1, CXCL8, EGF, CASP8, MTOR, BCL2, NGF
SC-236 (experimental): NFKB2, PTGS2
Astaxanthin (status not stated): NFKBIA
Bardoxolone methyl (status not stated): NFKBIA
Fucoxanthin (status not stated): NFKBIA
Indole-3-carbinol (status not stated): NFKBIA
Fasinumab (status not stated): NGF
RI 624 (status not stated): NGF
Cenegermin (approved): NGFR, NTRK1
Dapansutrile (status not stated): NLRP3
Bombesin (status not stated): NMBR, GRPR, BRS3
2',3'-Dehydro-2',3'-Deoxy-Thymidine 5'-Diphosphate (experimental): NME1
2',3'-dideoxy-3'-fluoro-urididine-5'-diphosphate (experimental): NME1
2'-Deoxyguanosine-5'-Diphosphate (experimental): NME1
2'-Deoxyguanosine-5'-Triphosphate (experimental): NME1
3'-Deoxy 3'-Amino Adenosine-5'-Diphosphate (experimental): NME1
Adenosine Phosphonoacetic Acid (experimental): NME1
Stavudine triphosphate (experimental): NME1
Thymidine-5'- Diphosphate (experimental): NME1
Zidovudine diphosphate (experimental): NME1
Deamido-Nad+ (experimental): NMNAT1, NMNAT3
alpha,beta-Methyleneadenosine 5'-triphosphate (experimental): NMNAT3
2-(4-CHLORO-PHENYLAMINO)-NICOTINIC ACID (experimental): NMRAL1
(1-Methyl-1h-Imidazol-2-Yl)-(3-Methyl-4-{3-[(Pyridin-3-Ylmethyl)-Amino]-Propoxy}-Benzofuran-2-Yl)-Methanone (experimental): NMT1
